# GOBP_POSITIVE_REGULATION_OF_G1_S_TRANSITION_OF_MITOTIC_CELL_CYCLE

Organism: Mus musculus
Source: MSigDB 2026.2.Mm, GO biological process

positive regulation of G1/S transition of mitotic cell cycle

Members (48):
- Eif4g1 (eukaryotic translation initiation factor 4, gamma 1)
- Egfr (epidermal growth factor receptor)
- Cpap (centrosome assembly and centriole elongation protein)
- Anxa1 (annexin A1)
- Stox1 (storkhead box 1)
- Cpsf3 (cleavage and polyadenylation specificity factor 3)
- Apex1 (apurinic/apyrimidinic endonuclease 1)
- Rrm2 (ribonucleotide reductase M2)
- Plcb1 (phospholipase C, beta 1)
- Ankrd17 (ankyrin repeat domain 17)
- Ccnd1 (cyclin D1)
- Lsm11 (U7 snRNP-specific Sm-like protein LSM11)
- Anp32b (acidic nuclear phosphoprotein 32 family member B)
- Rgcc (regulator of cell cycle)
- Crebbp (CREB binding protein)
- Adam17 (a disintegrin and metallopeptidase domain 17)
- Kmt2e (lysine (K)-specific methyltransferase 2E)
- Ddr2 (discoidin domain receptor family, member 2)
- Mepce (methylphosphate capping enzyme)
- Ccne2 (cyclin E2)
- Stil (Scl/Tal1 interrupting locus)
- Mtbp (MDM2 binding protein)
- Larp7 (La ribonucleoprotein 7, transcriptional regulator)
- Akt1 (Akt serine/threonine kinase 1)
- Rrm1 (ribonucleotide reductase M1)
- Sass6 (SAS-6 centriolar assembly protein)
- Mdm2 (MDM2 proto-oncogene)
- Adamts1 (ADAM metallopeptidase with thrombospondin type 1 motif 1)
- Plrg1 (pleiotropic regulator 1)
- Tert (telomerase reverse transcriptase)
- Fgf10 (fibroblast growth factor 10)
- Cyp1a1 (cytochrome P450, family 1, subfamily a, polypeptide 1)
- Aif1 (allograft inflammatory factor 1)
- Mblac1 (metallo-beta-lactamase domain containing 1)
- Ddx3x (DEAD box helicase 3, X-linked)
- Ccne1 (cyclin E1)
- Ccnd3 (cyclin D3)
- Kcna5 (potassium voltage-gated channel, shaker-related subfamily, member 5)
- Ube2e2 (ubiquitin-conjugating enzyme E2E 2)
- Dbf4 (DBF4 zinc finger)
- Cul4a (cullin 4A)
- Pim1 (Pim1, proto-oncogene, serine/threonine kinase)
- Lsm10 (U7 snRNP-specific Sm-like protein LSM10)
- Cul4b (cullin 4B)
- Ccnd2 (cyclin D2)
- Rdx (radixin)
- Tfdp1 (transcription factor Dp 1)
- Rptor (regulatory associated protein of MTOR, complex 1)

Exact source: GO:1900087
